microRNA set: negative regulation of adenylate cyclase-activating adrenergic receptor signaling pathway (GO:0071878)
Species: Mus musculus
Database: miEAA, GO Annotations indirect mature

microRNAs (30):
- mmu-miR-669a-3p
- mmu-miR-152-3p
- mmu-miR-301a-3p
- mmu-miR-181a-5p
- mmu-miR-687
- mmu-miR-132-3p
- mmu-miR-1896
- mmu-miR-34b-5p
- mmu-miR-340-5p
- mmu-miR-3087-3p
- mmu-miR-669a-3-3p
- mmu-miR-362-5p
- mmu-miR-129-2-3p
- mmu-miR-148a-3p
- mmu-miR-136-5p
- mmu-miR-290a-5p
- mmu-miR-129-1-3p
- mmu-miR-3470b
- mmu-miR-223-3p
- mmu-miR-1954
- mmu-miR-721
- mmu-miR-669o-3p
- mmu-miR-292a-5p
- mmu-miR-301b-3p
- mmu-miR-148b-3p
- mmu-miR-212-3p
- mmu-miR-130b-3p
- mmu-miR-130a-3p
- mmu-let-7b-5p
- mmu-miR-425-5p
